Organism: Homo sapiens
Source: Enrichr library Rummagene signatures
Set type: gene sets mined from supplementary tables of open-access papers
Resource: https://rummagene.com/

Labelled down (36):
MOXD1, ATP2B1, HPSE2, UGCG, PLK2, GALNT5, AASS, CCDC14, MYO1B, TYMS, GBP3, DUSP6, KRT18, ROBO2, CCDC80, ARHGAP18, PTPRD, HMCN1, RARRES2, LOXL4, FHOD3, SULF1, PLEKHG1, STARD13, LAMA4,
PGRMC1, GBP2, ENC1, RASGRF2, GLT8D2, CD34, LIMCH1, GBP1, DACH1, PIK3R3, EDN1

Gene list: PMC7299312-pgen.1008601.s013.xlsx-Endo I Down All treatments-Unnamed 4
Study: PMC7299312
